Gene set: TG(20:3n6/18:3(6Z,9Z,12Z)/20:4(5Z,8Z,11Z,14Z))
Species: Homo sapiens
Database: Harmonizome dataset HMDB Metabolites of Enzymes
Link: http://www.hmdb.ca/metabolites/HMDB53846
Set type: metabolite
Association: protein-metabolite associations by manual literature curation
Measurement: association by literature curation

Genes (34):
- APOA1 (apolipoprotein A1)
- APOA4 (apolipoprotein A4)
- APOA5 (apolipoprotein A5)
- APOB (apolipoprotein B)
- APOC3 (apolipoprotein C3)
- APOE (apolipoprotein E)
- CD36 (CD36 molecule (CD36 blood group))
- CEL (carboxyl ester lipase)
- CES1 (carboxylesterase 1)
- CETP (cholesteryl ester transfer protein)
- CPT1A (carnitine palmitoyltransferase 1A)
- CPT1B (carnitine palmitoyltransferase 1B)
- CPT2 (carnitine palmitoyltransferase 2)
- DGAT1 (diacylglycerol O-acyltransferase 1)
- DGAT2 (diacylglycerol O-acyltransferase 2)
- LIPA (lipase A, lysosomal acid type)
- LIPC (lipase C, hepatic type)
- LIPE (lipase E, hormone sensitive type)
- LIPF (lipase F, gastric type)
- LIPG (lipase G, endothelial type)
- LPL (lipoprotein lipase)
- MGLL (monoglyceride lipase)
- MOGAT1 (monoacylglycerol O-acyltransferase 1)
- MOGAT2 (monoacylglycerol O-acyltransferase 2)
- MOGAT3 (monoacylglycerol O-acyltransferase 3)
- MTTP (microsomal triglyceride transfer protein)
- P4HB (prolyl 4-hydroxylase subunit beta)
- PLB1 (phospholipase B1)
- PNLIP (pancreatic lipase)
- PNLIPRP1 (pancreatic lipase related protein 1)
- PNLIPRP2 (pancreatic lipase related protein 2 (gene/pseudogene))
- PNPLA3 (patatin like domain 3, 1-acylglycerol-3-phosphate O-acyltransferase)
- PNPLA4 (patatin like domain 4, phospholipase and triacylglycerol lipase)
- SLC27A1 (solute carrier family 27 member 1)
